# regulation of protein glycosylation (GO:0060049)

Organism: Drosophila melanogaster
Source: FlyEnrichr library GO Biological Process GeneRIF Predicted zscore
Set type: genes predicted for the term from their co-expression with genes already linked to it

Genes (18):
LanB1, Rab6, Exo84, p115, gbb, Hem, Psn, LanB2, kuz, Sec61alpha, Src42A, Vang, spi, Cyfip, gammaCOP, CaBP1, Dark, Septin2
